# sulpiride BOSS

Organism: Homo sapiens
Source: Enrichr library DSigDB
Set type: genes related to a drug: targets, kinase assay hits, perturbation signatures and literature links
Resource: http://tanlab.ucdenver.edu/DSigDB/DSigDBv1.0/

Genes (20):
- ACIN1 (apoptotic chromatin condensation inducer 1)
- CYP1A2 (cytochrome P450 family 1 subfamily A member 2)
- CYP2C19 (cytochrome P450 family 2 subfamily C member 19)
- CYP2C9 (cytochrome P450 family 2 subfamily C member 9)
- CYP2D6 (cytochrome P450 family 2 subfamily D member 6 (gene/pseudogene))
- CYP3A4 (cytochrome P450 family 3 subfamily A member 4)
- DRD2 (dopamine receptor D2)
- DRD3 (dopamine receptor D3)
- GCH1 (GTP cyclohydrolase 1)
- HTR4 (5-hydroxytryptamine receptor 4)
- KCNH2 (potassium voltage-gated channel subfamily H member 2)
- MAOB (monoamine oxidase B)
- NONO (non-POU domain containing octamer binding)
- OAT (ornithine aminotransferase)
- PRL (prolactin)
- RYR1 (ryanodine receptor 1)
- SLC25A20 (solute carrier family 25 member 20)
- SLC26A1 (solute carrier family 26 member 1)
- SLC6A3 (solute carrier family 6 member 3)
- TACR2 (tachykinin receptor 2)
